Organism: Homo sapiens
Source: ChEA3 tissue library, adipose
Content: genes co-expressed with the factor in samples of this tissue

Co-expressed genes (300):
KLRA1P, AP4B1, ZNF600, RBM5, ZNF337, ZNF133, CFAP44, SEC16B, ZNF23, KRABD4, CDK3, ANKRD20A17P, MSH5-SAPCD1, IK, RP11-159D12.5, RRN3P1, AGAP4, RP11-949J7.8, ERMAP, CRYGS, ZNF22, CELF6, SNAP23, MED4, ARIH2,
IFNAR2, PLGLB1, PCED1B, ZNF83, AKTIP, TIA1, AGAP6, ARGLU1, RNASE4, ZNF700, RP11-96C23.11, ZRANB2, RP4-777O23.3, ZNF304, AGAP9, HARS2, ZSCAN9, ZNF596, NBPF8, PAXBP1, NEK3, RP11-468E2.1, HCG27, PEX1, CTD-2649C14.1,
CHMP4A, BMS1P3, IDS, ERMARD, VXN, AP003419.11, ZNF540, RNF146, RP11-419C5.2, HSD17B3, RSRP1, PCMTD2, PCGF3, ZNF251, FAM149B1, IRAG2, INCA1, PRR13, TMEM62, ITFG2, RP11-488L18.4, BTN2A1, HMGB1, ST13, RP11-6L6.2,
GNRH1, ZNF137P, KCNJ8, IST1, CLK1, CCDC39, CASP1, ANKRD18DP, ORMDL1, GABARAP, GATAD1, AMY2B, HMGN2P15, CD27, BBOF1, TMEM178A, NAB1, METTL17, CDK5RAP3, PNRC2, AC010547.9, SLC25A27, OBI1, ANXA2R, ZSCAN32,
LUC7L3, SIGLEC17P, SH3BP5, SAPCD1, ZNF266, DRICH1, HSD17B11, WASHC2C, PIP4P2, AC007326.1, AP000347.4, RBM6, ANKRD10, RP13-104F24.1, CCRL2, ZNF550, ZNF449, HNRNPCP7, ZNF204P, ZNF224, LAP3, NT5DC1, ZBED5, ZMAT1, SSUH2,
TRIM60P18, VPS52, OCIAD1, MRPL35P2, SSPN, TMEM260, SRSF11, ABCB4, RAD17, RIMKLB, AC068279.3, CAPN3, GABARAPL1, CBY1, PAIP2, CWC25, INTS3, SETMAR, ZNF10, DDX19B, FMO2, CYP4F12, ATXN7L3B, CXXC4, VASH1,
GAPDHS, MOSMO, CDRT4, FBXO3, MRPS6, UBE2L5, HOXB3, DYNC1LI2, ACSM5, OR7E13P, IQCB1, GOLGA8A, ERCC3, GLE1, RP11-141C7.2, ANKRD29, SNCAIP, PSMD7, BDH2, AC069282.6, PZP2P, TAL1, DENND6A, GOLGA8M, MRPS31,
PJVK, AC090958.5, RP11-551L14.8, RP11-75L1.2, TTC32, PDCL3P4, ERCC5, SMIM10L2A, SEPTIN2, CD101, PPIEL, RP13-512J5.1, FYRD1, ZDHHC6, VIP, MTERF2, USPL1, AGAP5, WEE2, GABPA, DONSON, GFOD3P, SEC22B, AHSA2P, NR2C1,
OGFRL1, ANKRD49, UPF3B, EIF2B5, TRMT13, FMO4, ZBTB14, NINJ2, WASHC2A, ATP6AP1L, ABCA11P, STX16, DCUN1D2, ANXA7, ZNF182, HDAC3, GOLGA8J, BTBD3, FBXW10B, CHKA, GOLGA6L5P, ZNF275, DNAJC27, ANKRD20A4P, PHB1P9,
DCAF8, PBX2, ZBTB1, MFSD8, NSFL1C, ZFP92, TRIM52, TLCD4-RWDD3, CAVIN2, ZNF177, ANAPC4, PHF10, ZNF256, STIM2, PNISR, RP11-295P9.13, THOC1, ZFP90, GOLGA8N, SPOPL, RBM48, RP11-903H12.5, MSANTD2, CYP4F60P, AC005154.7,
XXBAC-BPG181B23.6, TMEM265, ATG14, TMEM128, VAMP1, ULK4P1, SRI, SS18L1, PRPF3, RFPL3S, NDRG2, BP-21264C1.1, DDX42, DPY19L2, CREB1, TNNI3K, RBM26, CIBAR1, LRRC39, RP11-132M7.2, HMGN4, WSB1, PARP16, HP1BP3, SP140,
DPY19L2P1, NUP210P3, C21orf91, AC097374.2, ZNF84, NGDN, MYLK4, CFAP70, N4BP2L1, OS9, KHDC4, KIAA0040, RPL23P2, ARL2BP, TUBGCP3, CLDND1, CLUHP3, API5, PIGL, FANCL, GUCY2C, LRRC77P, CREBZF, RP11-693N9.2, RP11-278C7.1

Transcription factor: ZNF211 (zinc finger protein 211)
